Organism: Schizosaccharomyces pombe
Source: Gene Ontology annotations
Aspect: biological process
Evidence codes: IBA biological aspect of ancestor; IC inferred by curator; IDA direct assay; IEA electronic annotation; IMP mutant phenotype

Genes annotated directly (7):
- but1 (thioredoxin family protein But1): involved in, IMP PMID:17530441
- pmp20 (thioredoxin-related chaperone Pmp20): involved in, IBA
- gpx1 (H2O2 scavenger glutathione peroxidase Gpx1): involved in, IDA PMID:18162174
- ctt1 (catalase A): involved in, IMP PMID:10380645; IMP PMID:24521463; IBA; IEA
- trx1 (thioredoxin Trx1): involved in, IMP PMID:22245228
- bcp1 (thioredoxin peroxidase): involved in, IC PMID:20356456
- tpx1 (thioredoxin peroxidase Tpx1): involved in, IMP PMID:22245228; IMP PMID:24521463; IBA

GO term: hydrogen peroxide catabolic process
The chemical reactions and pathways resulting in the breakdown of hydrogen peroxide (H2O2).
Identifier: GO:0042744
Synonyms: H2O2 catabolic process; hydrogen peroxide breakdown; hydrogen peroxide catabolism; hydrogen peroxide degradation
Parent terms: is a catabolic process; is a hydrogen peroxide metabolic process
